Phenotype: forebrain midbrain boundary
Species: Danio rerio
Database: ZFIN single-gene phenotypes, by affected structure or process
Description: The boundary between the diencephalon and the mesencephalon.
Identifier: ZFA:0001367
Synonyms: diencephalic-mesencephalic boundary
Parent terms: is a anatomical entity; is a anatomical line; part of brain
Aspect: zebrafish anatomy

Genes whose perturbation gives this phenotype (6):
- ncapg2 (non-SMC condensin II complex, subunit G2): (apoptotic process increased occurrence) WT + MO1-ncapg2 ZDB-PUB-190105-10; (apoptotic process increased occurrence) WT + CRISPR1-ncapg2 ZDB-PUB-190105-10
- lamc1 (laminin subunit gamma 1): (increased width) lamc1<m86/m86> (AB) ZDB-PUB-970210-14
- mgaa (MAX dimerization protein MGA a): (amorphous) WT + MO1-mgaa ZDB-PUB-100105-40; (amorphous) WT + MO3-mgaa ZDB-PUB-100105-40; (amorphous) WT + MO2-mgaa ZDB-PUB-100105-40
- lama1 (laminin subunit alpha 1): (increased width) lama1<m190/m190> (AB) ZDB-PUB-970210-14
- lamb1a (laminin subunit beta 1a): (increased width) lamb1a<m189/m189> (AB) ZDB-PUB-970210-14
- pax2a (paired box 2a): (decreased distance hindbrain commissure) pax2a<ty22b/ty22b> ZDB-PUB-970210-15
